positive regulation of membrane potential (GO:0045838)
Mus musculus, miEAA, GO Annotations indirect mature

microRNAs (19):
mmu-miR-15a-5p mmu-miR-297a-5p mmu-miR-301a-3p mmu-miR-7b-5p mmu-miR-223-3p mmu-miR-149-5p mmu-miR-301b-3p mmu-miR-136-5p mmu-miR-19b-3p mmu-miR-340-5p mmu-miR-21a-5p mmu-miR-425-5p mmu-miR-155-5p mmu-miR-181a-5p mmu-miR-758-3p mmu-miR-9-5p mmu-miR-335-3p mmu-miR-24-3p mmu-miR-362-5p
